Organism: Homo sapiens
Source: ChEA3 tissue library, osteoblast
Content: genes co-expressed with the factor in samples of this tissue

Co-expressed genes (300):
CTDP1, AP5B1, ZNF516, BRD1, DGCR2, PLEKHM2, FBXO31, KPNA6, SLC35F6, PPP1R9B, SBNO2, TXLNA, CTBP1, IRS1, B3GNT9, BRF1, MAVS, OSBPL5, PDXK, MAU2, POR, ASB13, SMCR8, GOLGA3, PCNX3,
KRABD3, NINL, ZBED1, GJD3, LZTS2, TSNARE1, GRAMD4, ZNF282, ARHGEF11, WDR81, TIGD2, GAK, TECPR2, TBC1D16, ATP13A1, TCF4, RP11-288H12.3, TIGD5, TPST1, WDR55, MPZL1, STAT5A, RAP2B, TTC7A, RBM15B,
PTPRS, TRIM35, KLHL21, PPP1R3D, EEPD1, MEIS3P1, ZBTB7A, ZNF646, ZNF324B, SNX27, PRICKLE3, CTTN, DNMT3A, ARID1B, THRAP3, PSMD10P3, ZDHHC7, PNPLA6, LAMA4, ZSCAN25, EVC2, ZFP41, FAM53B, HPS6, ZZEF1,
TNRC18, DUSP10, ZBTB22, SLC16A5, CLUHP3, MAP3K10, CLDN23, RETREG2, SOCS3, RREB1, SBF1, ZCCHC2, RETREG3, REPIN1, MID1IP1, LBH, YPEL4, NDN, SLC66A2, KANSL1, FBH1, KIRREL1, KCNJ2, PRR5, LETM1,
ELL, CACTIN, SCAP, DIDO1, MTRNR2L3, FRAT1, NPC1, TIGD6, FBXL14, SLC2A10, IL6R, HERC2, HIP1R, ZNF710, STEAP2, TMEM140, AC004980.7, CLIP2, SHROOM3, CC2D1B, FBXO21, TGFBR3, NUTM2B, UBE4B, RP11-574F21.3,
UNKL, DENND2B, ADCY3, UPF1, BSDC1, TBC1D14, BANP, NADK, SLC7A5P2, PIAS4, FOXK1, AR, LRRC41, CASTOR2, TSC1, OBSL1, MXRA8, FKRP, LRRC14, PGM5, SIN3B, ZSWIM8, CAPN10, AP3D1, RASD1,
ABCA1, ZFP91-CNTF, TECPR1, ARID3A, TBKBP1, DNAJC14, ZNF324, TRIM11, RPL7P11, LDB1, DIAPH2, RELL1, PTK7, URGCP, RP11-296A18.5, AC090094.1, KIAA1614, EHD3, EHMT1, CYP7B1, ZBTB43, PIK3R1, ZFYVE1, STK11, TNIP2,
TRANK1, AMFR, C1RL, EPHX2, CCDC71L, H6PD, RNF213, TWIST1, PLEKHM1, CSNK1G2, LENG9, GTF3C1, GSTT1, APBB1IP, AC011295.1, CYP2T1P, MEIS1, TADA2B, RNF149, TMT1A, EEF1A1P3, ALDH3B1, KIF26B, CARMIL1, PPP6R2,
STAT3, VASN, KLF15, DOLK, TMEM115, INSR, TMEM79, AMPD2, KANK1, RUNX1T1, MAP3K4, SZT2, ZNF517, IL17RA, FOXO3, SLC26A11, NCK2, DYRK1A, MGAT1, IRF2, WASHC2A, TXNRD1, IL1R1, ARHGEF10L, HMGB3P2,
ARMC5, POLM, ALG12, CHD8, S1PR2, TBX3, TNFAIP2, DNAJC16, MRC2, MYLK, PI4KA, IGSF10, ADAMTS9, AXIN1, STAT2, SHOX, RP11-958N24.1, FOXO3B, HDAC5, ZC3H7B, IRF2BP2, CNOT12, SALL1, HCG4P11, RP11-235E17.2,
IRAK3, DGKQ, RP11-449H3.3, PHRF1, PPARA, GIGYF1, URB1, DHX34, MORN1, AC007679.4, FGF23, POLG, PRR14L, AC010240.2, NAGPA, PTCH1, MTHFR, TUT7, AGPAT3, PELI2, ZNF786, CYP19A1, ZC3H4, RP11-467J12.3, ZNF775,
ACVRL1, FTH1P4, FAM20A, MSL2, MIGA2, WIPI1, CEBPB, SLC26A6, GPR153, CSNK1E, CBX6, CABIN1, PSEN2, STEAP1, MMP14, RHOBTB3, ZNF236, RP11-78F17.3, SSH2, AKR1E2, TNFSF13B, FRRS1, GNAI1, MAP3K12, PPP1R37

Transcription factor: ZNF746 (zinc finger protein 746)
